Organism: Danio rerio
Source: Gene Ontology annotations
Aspect: molecular function
Evidence codes: IBA biological aspect of ancestor; IEA electronic annotation

Genes annotated directly (4):
- aoc2 (amine oxidase copper containing 2): enables, IEA
- ndufs2 (NADH:ubiquinone oxidoreductase core subunit S2): enables, IEA
- cbr4 (carbonyl reductase 4): enables, IBA
- ndufs7 (NADH:ubiquinone oxidoreductase core subunit S7): enables, IEA

Further genes annotated to more specific terms (7):
coq10a coq10b mt-nd4 sdhb sdhda sdhdb si:ch73-141c7.1

GO term: quinone binding
Binding to a quinone, any member of a class of diketones derivable from aromatic compounds by conversion of two CH groups into CO groups with any necessary rearrangement of double bonds.
Identifier: GO:0048038
Parent terms: is a small molecule binding
Child terms with annotated genes: ubiquinone binding (7)
